Organism: Homo sapiens
Source: miEAA, NPInter mature

microRNAs (93):
hsa-miR-216a-3p, hsa-miR-497-3p, hsa-miR-1202, hsa-miR-3169, hsa-miR-759, hsa-miR-888-3p, hsa-miR-141-3p, hsa-miR-27b-3p, hsa-miR-578, hsa-miR-4311, hsa-miR-2054, hsa-miR-543, hsa-miR-320a-3p, hsa-miR-107, hsa-miR-371a-3p, hsa-miR-424-3p, hsa-miR-581, hsa-miR-548c-3p, hsa-miR-592, hsa-miR-362-3p, hsa-miR-3188, hsa-miR-599, hsa-miR-1256, hsa-miR-361-3p, hsa-miR-583,
hsa-miR-3121-3p, hsa-miR-602, hsa-miR-520a-3p, hsa-miR-185-3p, hsa-miR-103a-2-5p, hsa-miR-122-3p, hsa-miR-374a-3p, hsa-miR-548k, hsa-miR-4306, hsa-miR-623, hsa-miR-548p, hsa-miR-520c-3p, hsa-miR-2116-3p, hsa-miR-7-1-3p, hsa-miR-561-3p, hsa-miR-1305, hsa-miR-338-3p, hsa-miR-301b-3p, hsa-miR-372-3p, hsa-miR-520f-3p, hsa-miR-3154, hsa-miR-22-3p, hsa-miR-3681-3p, hsa-miR-302b-3p, hsa-miR-2115-3p,
hsa-miR-302d-3p, hsa-miR-574-3p, hsa-miR-500b-5p, hsa-miR-222-3p, hsa-miR-548d-3p, hsa-miR-205-3p, hsa-miR-3199, hsa-miR-520b-3p, hsa-miR-4286, hsa-miR-4280, hsa-miR-513a-3p, hsa-miR-128-3p, hsa-miR-21-3p, hsa-miR-1178-3p, hsa-miR-607, hsa-miR-520e-3p, hsa-miR-590-3p, hsa-miR-933, hsa-miR-302a-3p, hsa-miR-665, hsa-miR-1248, hsa-miR-15a-3p, hsa-miR-501-3p, hsa-miR-15b-3p, hsa-miR-320b,
hsa-miR-512-3p, hsa-miR-4266, hsa-miR-4310, hsa-miR-4291, hsa-miR-302c-3p, hsa-miR-4307, hsa-miR-210-3p, hsa-miR-656-3p, hsa-miR-335-3p, hsa-miR-548b-3p, hsa-miR-1276, hsa-miR-7-2-3p, hsa-miR-373-3p, hsa-miR-27a-3p, hsa-miR-520d-3p, hsa-miR-639, hsa-miR-539-5p, hsa-miR-302e

microRNA set: RCAN2
